# NANOGNB (NANOG neighbor homeobox)

Organism: Homo sapiens
Source: ChEA3 tissue library, hematopoietic
Content: genes co-expressed with the factor in samples of this tissue

Co-expressed genes (300):
PRELID3BP11, FN3K, PLPP2, SH2D3A, ZNF431, AC009310.1, RP11-111G20.3, CTD-2351A8.1, OSTF1P1, SLC9C1, HMGB1P19, NFU1P2, EXTL3, RP11-18O15.1, PRR23C, IYD, ZFPM2, MOGAT3, PIGR, MLXIPL, MMP16, SLC25A23, CLUHP6, YWHAQP9, ZNF971P,
PDLIM3, SLITRK2, CACNG8, PDE7B, LRRC74B, RP11-335M9.1, NDE1P2, RAD23BP1, DISP2, CDH18, LRRC36, CA5A, PLA2G2D, OR51I2, SLC52A1, RGPD5, NPFFR1, ACBD7, RP11-231P20.6, SLC28A2, SSTR2, TOR1AIP2, SLC47A1P1, GLB1L3, TACC2,
RPS24P12, AC016712.1, DRAXIN, KLHL26, SLC7A14, ZNF843, AKR1D1, CCDC27, SYNPO2L, RP11-274B18.3, MEGF8, IGSF1, CFAP221, TRIM36, ADAM20P3, YWHAQP5, RIMS2, KCTD19, RP11-484L7.1, ADAM29, PDP2, MAS1, HAMP, LLNLF-187D8.1, LDHAL6CP,
ZNF716, MYH7B, ZIM3, ZNF483, RP11-617J18.1, CTB-159G17.3, TCF23, PDE4C, AC074019.2, RERG, LINC02898, GIN1, HAP1, UBXN8, DRAM1, AC090154.1, BNIP3P37, SYP, DOCK5, LUZP2, OR4A45P, RP11-169L17.3, NFIB, DNAJC22, DENND2A,
CFAP74, CFHR1, HES2, DACT3, EML1, MCTP1, GREB1, CCR4, PRKN, NIPAL1, FFAR4, NPHP1, ODAPH, SLC29A4, PTK6, ZNF713, RP11-382D8.5, PTBP2, TBXA2R, TTC16, C1orf56, ZNF674, SULT2A1, PNMA2, NOS1,
AC005281.1, TLCD2, CDHR3, P2RX5-TAX1BP3, HERC2P8, ERN2, TSPAN10, WDR93, TMEM52B, STMND1, RP11-15G8.1, TSLIG3C, ZNF793, SCN3B, ZNF774, CPT1C, HERC2P5, TRIM73, PTGR2, NAP1L6P, C10orf90, POPDC1, SLC6A4, TNFRSF25, FBLN7,
OTUD6A, FNIP1, RP5-1118D24.2, RGS9, APOC1P1, CMB9-22P13.1, CSMD3, PRELP, MARVELD3, ADAMTS4, SAMD5, GHR, PRR19, TIPE1, AC007040.11, RP11-58E21.1, PLCD3, ZBTB8B, PRSS27, PPP1CB, DOCK8-AS1, RNF207, TTYH1, AC073065.3, KCNJ5,
RBM22P2, NOS2P3, AKAP6, BNIP3P28, TRPV3, INO80C, CYP3A43, KSR2, ITIH4, SULT1C4, PLA2G4C, USHBP1, SYDE2, CIART, RP11-270M14.1, SLC51A, ZNF556, NUBPL, LRRC66, GTF2IRD1, LRRC74BNL, ITGB8, LINC03042, CDON, PPP5D1P,
SLC47A1, VSTM4, NMNAT1, FER1L5, NXN, COLEC12, RP11-346I3.2, SLC1A6, ATP6V0D2, PROSER3, TMEM210, LPP, AL049794.1, SPIRE2, CTC-543D15.1, CHST6, CYP2B7P, CCDC150, PKD1L2, NR1I3, HCAR1, C2orf80, C3orf70, AC063976.7, FBLIM1,
MEIOC, VSTM2A, ESYT3, ACOXL, GP2, OR51A3P, MAPK13, Z97634.3, CNKSR3, TMEM130, SLC25A42, SNAPC1, WTAP, DUOX2, CYP17A1, RP11-286N22.8, PLEKHD1, AC138517.6, TNNT2, GPX6, KIRREL3, ZPLD1, DSG3, SHISAL2A, GGT6,
GYG2P1, RP11-586D19.1, FAM3A, JAK3, UGT1A1, AS3MT, CFTR, SIGLEC11, EFCAB12, RP11-44F14.1, CFAP97D1, CNTNAP5, ABCA8, DDX25, SPATA17, PCDHGA8, ZNF382, PAK3, MRPS17P1, RP11-183C12.1, PPP3CA, MLLT3, HMGB1P39, ATG10, DMC1,
SCRG1, LRRC75A, ASB18, MYT1L, AL365202.1, LLPH, ACTR6, DFFB, FAM186A, PCDHB1, CTRC, ANKRD62, RP11-515E23.1, RAB40B, CATSPERG, TMEM191C, RHPN2, RP11-597G23.1, IL17RD, RP11-229P13.2, RND1, EPHA1, LY6G5C, ZNF568, RP11-454F8.2
